# PTF1A (pancreas associated transcription factor 1a)

Organism: Homo sapiens
Source: ChEA3 tissue library, endocrine glands
Content: genes co-expressed with the factor in samples of this tissue

Co-expressed genes (299):
RP13-650G11.1, SEPTIN14P21, RP11-291H24.1, AC018512.1, PPP1R26P3, GSX1, MTND4LP10, RP5-892F13.2, SAPCD2P4, Z84721.4, SIGLEC20P, CYCSP19, OR6C68, ANP32BP2, CTC-535M15.1, NAMPTP3, RP11-197B12.1, RP11-5P18.11, RP11-434D2.8, RP11-38O23.7, SDR42E1P3, RP11-725G5.3, RP11-321E2.13, OR6B3, MRGPRX1,
PDLIM1P2, RP11-666A8.11, RP11-220H4.2, AC140725.7, RP11-321E2.5, RP11-643A5.1, RP11-573C10.1, AL445183.1, RP11-19P22.10, CTC-369M3.1, ATP6V0E1P4, OR4E1, MTND3P9, RP11-440D17.1, MTND4LP20, RP11-822E23.4, CTD-3093B17.2, AP000648.3, RP11-329N22.2, RP5-1068H6.1, AC011753.6, GAPDHP53, RPL12P3, DUX4L25, GS1-54N10.1,
NDUFA5P7, OR7A18P, OR9G1, RP13-644M16.2, UBQLN1P1, RP13-177J6.4, KRTAP9-2, NDUFA5P8, IGLVV-66, RP11-583F24.6, DUXAP11, RP3-358H7.1, ARAFP3, RP11-384D10.1, RP11-170L3.2, UGT2A3P7, IGKV3OR2-5, DUSP21, MIX23P2, CLPTM1LP1, OR51N1P, U82671.8, RP11-344N17.6, MUPP, RP11-321E2.11,
FBP2P1, RP11-684B20.1, RP5-998G20.1, OR5W2, RPL13AP, RP11-1137G4.5, CA5AP1, CRPP1, RP11-151H2.1, MEMO1P5, BOD1P2, B3GNTL1P2, RPL9P15, MRPL20P1, RP1-125I3.4, RP11-204E4.4, OR1A2, RP11-323C15.1, CTD-2049O17.1, CTB-10G5.1, MOS, AC004920.2, OR51V1, EDDM3DP, RPS12P15,
RP11-72M10.5, AC106901.1, GRAMD4P5, RP11-361A21.3, RP11-500G9.1, PRYP6, BRD9P1, OR2AM1P, OR14I1, RP11-767C4.1, RP4-735N21.1, RP11-138A23.1, BP-2168N6.3, RP11-767C6.1, SAPCD2P2, MTCYBP31, UBL5P1, CTD-2298J14.1, AE000660.21, AC092580.2, GSG1L2, RP11-328P23.3, MED15P4, GS1-466O4.5, VN1R65P,
OR4C16, IGLV3-7, NPAP1P7, OR3B1P, XXBAC-B33L19.10, OC90, RP11-555K2.1, OR7E149P, TMEM183AP1, RP11-351E7.2, VN1R38P, OR4A44P, LCE2D, CTB-60E11.12, CYCTP, AC010731.6, CTD-2335L22.6, GU182351.11, LL22NC03-48A11.14, NDUFA12P1, OR5H4P, PPATP2, RP11-118E9.1, RP11-279O22.1, RP11-539D10.1,
RP11-656A10.1, RP11-745K9.2, RP11-813B8.2, TRIM60P10Y, TSPY25P, USP9YP8, MTND3P19, RP6-43L17.1, AC002314.4, MTCO2P3, AC005034.2, RP11-268I9.4, AE000659.41, LL22NC03-23C6.15, MAGEA9, RP1-90J20.10, RP11-471J7.1, RP5-1077B9.5, TOMM22P2, COX6CP6, AC016727.3, AC011225.1, OR2AQ1P, RP1-209B9.2, RP11-753E22.2,
RP11-758H6.1, RP5-884M20.4, RPL37P21, RP11-715L17.1, RP11-782E2.2, OR5AR1, RP11-44I10.5, CTD-2533K21.3, RP11-56P9.5, HPRT1P3, AC010468.3, XXBAC-BPG16N22.5, EIF4EBP2P1, DUX4L20, DUX4L22, DUX4L23, DUX4L24, OR4A10P, RP11-157E21.2, RP11-552E4.4, CHEK2P5, RP1-69E11.3, RP11-373F14.1, OR51A3P, RP11-424E7.5,
SUMO2P4, RP11-501H19.2, RP11-267M23.5, RP11-775E10.1, AC109638.1, FGFR3P1, RPL31P59, SNRPGP6, RP11-762N20.1, RPL7AP72, OR4A13P, AC074033.1, RP4-775C13.2, CYCSP44, MTCO3P4, RP11-348M3.6, RP11-485B17.12, RP11-75N20.2, RP11-796L2.1, OR4C11, CTD-2377D24.2, RP1-43O17.1, RP11-158L12.2, RP1-202I21.3, RP11-302F12.4,
RARRES2P8, RP11-529A4.16, KRTAP4-5, HMGN1P32, LLNLF-191E4.2, MTND2P25, IGLJ4, NMS, RP1-229K20.9, ZDHHC20P2, RP11-265G8.3, MTND4LP19, RP1-298M8.1, YWHAEP4, RPL12P50, LL22NC03-84E4.13, CTD-2230M5.3, GS1-388B5.5, RPL7L1P7, MRPS33P3, OFD1P8Y, MTCO3P1, REREP2Y, OR52A1, PARP1P2,
AF277315.19, DNM1P30, CH17-132F21.4, AC004987.10, RP11-505K1.1, RP11-468N14.10, KRTAP2-5P, RP11-1299A16.1, RP11-248E9.4, TRAPPC2P5, RP3-357I16.1, IGKV2D-38, GLRXP1, RP11-561C5.1, VN1R70P, RP11-66B24.3, AC009161.1, AC018880.2, AGPAT5P1, ARL5AP1, BRK1P2, CFTRP1, CHEK2P3, PRR20FP, RAB28P1,
RP1-81D8.6, RP11-94P11.3, RP13-483F6.2, DEFB108A, RPSAP68, AC023274.4, COX6CP8, IGHD3OR15-3A, IGHD3OR15-3B, LA16C-17H1.3, AC016694.2, PRYP1, RP11-510N19.2, ABC12-47043100G14.2, ABC8-43014700C16.1, ABHD17AP7, AC005042.1, AC005626.3, AC005794.1, AC006070.12, AC006133.3, AC006160.8, AC006328.1, AC006335.10
